mmu-miR-327
Mus musculus, DIANA-TarBase v9

Targets supported by HITS-CLIP (5):
Ap2a2, Dennd1b, Lbr, Tubb5, Cdc37
